positive regulation of nucleotide-binding oligomerization domain containing 1 signaling pathway
Mus musculus, Gene Ontology annotations

Any process that activates or increases the frequency, rate, or extent of the nucleotide-binding oligomerization domain containing 1 (NOD1) pathway.

Identifier: GO:0070430
Synonyms: positive regulation of NOD1 signaling pathway; positive regulation of nucleotide-binding oligomerization domain containing 1 signalling pathway
Parent terms: is a positive regulation of nucleotide-binding domain, leucine rich repeat containing receptor signaling pathway; is a regulation of nucleotide-binding oligomerization domain containing 1 signaling pathway
Regulates: positively regulates nucleotide-binding oligomerization domain containing 1 signaling pathway
Aspect: biological process
Evidence codes: IDA direct assay; IEA electronic annotation; IMP mutant phenotype; ISO sequence orthology

Genes annotated directly (3):
- Slc15a4 (solute carrier family 15, member 4): involved in, IMP PMID:19570976; IMP PMID:21277849
- Slc46a2 (solute carrier family 46, member 2): involved in, IEA; ISO
- Tlr4 (toll-like receptor 4): acts upstream of or within, IDA (positively regulates nucleotide-binding oligomerization domain containing 1 signaling pathway) PMID:18261938
